Gene set: GOBP_POSITIVE_REGULATION_OF_PROTEIN_LOCALIZATION_TO_MEMBRANE
Species: Homo sapiens
Database: MSigDB 2026.2.Hs, GO biological process
Description: positive regulation of protein localization to membrane
Exact source: GO:1905477

Members (90):
- SLC5A3 (solute carrier family 5 member 3)
- ITGA3 (integrin subunit alpha 3)
- DAG1 (dystroglycan 1)
- MIR223 (microRNA 223)
- SORBS1 (sorbin and SH3 domain containing 1)
- ATP2C1 (ATPase secretory pathway Ca2+ transporting 1)
- RANGRF (RAN guanine nucleotide release factor)
- PRKN (parkin RBR E3 ubiquitin protein ligase)
- SPTBN1 (spectrin beta, non-erythrocytic 1)
- EPHA2 (EPH receptor A2)
- CACNG2 (calcium voltage-gated channel auxiliary subunit gamma 2)
- STX3 (syntaxin 3)
- ZDHHC2 (zDHHC palmitoyltransferase 2)
- PDZK1 (PDZ domain containing 1)
- SSH1 (slingshot protein phosphatase 1)
- PRKACA (protein kinase cAMP-activated catalytic subunit alpha)
- CD81 (CD81 molecule)
- DSG3 (desmoglein 3)
- NLGN2 (neuroligin 2)
- PRKCH (protein kinase C eta)
- PPFIA1 (PPFI scaffold protein A1)
- DPP10 (dipeptidyl peptidase like 10)
- PKP1 (plakophilin 1)
- PTPN9 (protein tyrosine phosphatase non-receptor type 9)
- MUSK (muscle associated receptor tyrosine kinase)
- LAMB1 (laminin subunit beta 1)
- STAC (SH3 and cysteine rich domain)
- RAMP3 (receptor activity modifying protein 3)
- LAMA1 (laminin subunit alpha 1)
- PRNP (prion protein (Kanno blood group))
- IFNG (interferon gamma)
- CNPY4 (canopy FGF signaling regulator 4)
- SQSTM1 (sequestosome 1)
- CIB1 (calcium and integrin binding 1)
- PPP1R9B (protein phosphatase 1 regulatory subunit 9B)
- CLIP3 (CAP-Gly domain containing linker protein 3)
- PGRMC1 (progesterone receptor membrane component 1)
- ARF6 (ARF GTPase 6)
- LRP1 (LDL receptor related protein 1)
- EFCAB7 (EF-hand calcium binding domain 7)
- RHOG (ras homolog family member G)
- LARGE1 (LARGE xylosyl- and glucuronyltransferase 1)
- NECAB2 (N-terminal EF-hand calcium binding protein 2)
- GPER1 (G protein-coupled estrogen receptor 1)
- STAC2 (SH3 and cysteine rich domain 2)
- EZR (ezrin)
- GIT1 (GIT ArfGAP 1)
- PDPK1 (3-phosphoinositide dependent protein kinase 1)
- EGFR (epidermal growth factor receptor)
- PLS1 (plastin 1)
- TNFAIP6 (TNF alpha induced protein 6)
- LRP4 (LDL receptor related protein 4)
- TREM2 (triggering receptor expressed on myeloid cells 2)
- TNF (tumor necrosis factor)
- STAC3 (SH3 and cysteine rich domain 3)
- ITGB1 (integrin subunit beta 1)
- PIK3R1 (phosphoinositide-3-kinase regulatory subunit 1)
- WNT3A (Wnt family member 3A)
- VIL1 (villin 1)
- RAB11FIP2 (RAB11 family interacting protein 2)
- ZDHHC8 (zDHHC palmitoyltransferase 8)
- LGALS3 (galectin 3)
- FYN (FYN proto-oncogene, Src family tyrosine kinase)
- CLN3 (CLN3 lysosomal/endosomal transmembrane protein, battenin)
- MESD (mesoderm development LRP chaperone)
- ARHGEF16 (Rho guanine nucleotide exchange factor 16)
- ATP2B4 (ATPase plasma membrane Ca2+ transporting 4)
- PRKCI (protein kinase C iota)
- KIF5B (kinesin family member 5B)
- PIK3CA (phosphatidylinositol-4,5-bisphosphate 3-kinase catalytic subunit alpha)
- DLG1 (discs large MAGUK scaffold protein 1)
- STX4 (syntaxin 4)
- ACSL3 (acyl-CoA synthetase long chain family member 3)
- NKD2 (NKD inhibitor of Wnt signaling pathway 2)
- AP2B1 (adaptor related protein complex 2 subunit beta 1)
- DSG1 (desmoglein 1)
- AGR2 (anterior gradient 2, protein disulphide isomerase family member)
- PRKCE (protein kinase C epsilon)
- AKT1 (AKT serine/threonine kinase 1)
- RACK1 (receptor for activated C kinase 1)
- RAB11A (RAB11A, member RAS oncogene family)
- EPHB2 (EPH receptor B2)
- NRXN1 (neurexin 1)
- ANXA13 (annexin A13)
- LAMC1 (laminin subunit gamma 1)
- AKAP5 (A-kinase anchoring protein 5)
- CNST (consortin, connexin sorting protein)
- WNK3 (WNK lysine deficient protein kinase 3)
- EPHA3 (EPH receptor A3)
- ZDHHC5 (zDHHC palmitoyltransferase 5)
